Gene list: GOMF_GLUCURONOSYL_N_ACETYLGALACTOSAMINYL_PROTEOGLYCAN_4_BETA_N_ACETYLGALACTOSAMINYLTRANSFERASE_ACTIVITY
Species: Mus musculus
Database: MSigDB 2026.2.Mm, GO molecular function
Description: glucuronosyl-N-acetylgalactosaminyl-proteoglycan 4-beta-N-acetylgalactosaminyltransferase activity
Exact source: GO:0047238

Members (5):
Chpf, Chsy1, Chsy3, Csgalnact1, Csgalnact2
